Compound: ITASETRON
Species: Homo sapiens
Database: Probes & Drugs

Targets (4):
- HTR4 (5-hydroxytryptamine receptor 4): biochemical pActivity 6.65
- HTR3A (5-hydroxytryptamine receptor 3A): biochemical pActivity 8.43
- HTR7 (5-hydroxytryptamine receptor 7): biochemical pActivity 6.0
- HTR3B (5-hydroxytryptamine receptor 3B): biochemical pActivity 8.43
